Relations of Homo sapiens FGF4 in curated interaction databases, through Pathway Commons

FGF4 interacts with AGRN (BioGRID) [PMID 33961781]; ALDH1A1 (BioGRID) [PMID 33961781]; ATF1 (BIND) [PMID 15806162]; ATF2 (BIND) [PMID 15546613]; BCL3 (BIND) [PMID 15829968]; BMP4 (BioGRID) [PMID 33961781]; CARD9 (BioGRID) [PMID 33961781]; CETN2 (BioGRID) [PMID 33961781]; CHUK (BIND) [PMID 15494311, 15808510]; COL18A1 (BioGRID) [PMID 33961781]; CREB1 (BIND) [PMID 15806162]; CREBBP (BIND) [PMID 15808510]; CTNNB1 (BIND) [PMID 15592430, 15829968]; E2F1 (BIND) [PMID 11799067, 15574337]; E2F2 (BIND) [PMID 15574337]; E2F3 (BIND) [PMID 15574337]; E2F4 (BIND) [PMID 11799067, 15525513, 15782160]; ELK1 (BIND) [PMID 15806162]; EP300 (BIND) [PMID 15494311]; ERBB2 (BIND) [PMID 15380516]; ERCC3 (BIND) [PMID 15893730]; ESR1 (BIND) [PMID 15808510]; ESX1 (BIND) [PMID 15897875]; F5 (BioGRID) [PMID 33961781]; FARP1 (BioGRID) [PMID 33961781].
FGF4 interacts with FGFR1 (IntAct/BioGRID/HPRD) [PMID 10748122, 11486033, 14613973]; FGFR2 (IntAct/HPRD) [PMID 8663044, 9700203]; FGFR3 (DIP/HPRD) [PMID 8663044, 9045692]; FGFR4 (HPRD) [PMID 8663044]; GPC1 (BioGRID) [PMID 33961781]; GPC3 (BioGRID) [PMID 33961781]; GPC4 (BioGRID) [PMID 33961781]; GRN (BioGRID) [PMID 33961781]; GTF2B (BIND) [PMID 15897875]; GTF2IRD1 (BioGRID) [PMID 33961781]; H3-4 (BIND) [PMID 15494311]; HBA1 (BioGRID) [PMID 33961781]; HBA2 (BioGRID) [PMID 33961781]; HBD (BioGRID) [PMID 33961781]; HDAC3 (BIND) [PMID 15494311, 15829968]; HS3ST1 (BioGRID) [PMID 33961781]; HSPG2 (BioGRID) [PMID 33961781]; IFI35 (BIND) [PMID 15380516]; IKBKB (BIND) [PMID 15494311]; ITIH2 (BioGRID) [PMID 33961781]; JUN (BIND) [PMID 15546613, 15806162]; KAT5 (BIND) [PMID 15829968]; KLF2 (BIND) [PMID 15735666]; KLHL7 (BioGRID) [PMID 33961781]; LAMA1 (BioGRID) [PMID 33961781].
FGF4 interacts with LAMA5 (BioGRID) [PMID 33961781]; LZTS2 (BioGRID) [PMID 33961781]; MAN1A1 (BioGRID) [PMID 33961781]; MAP3K1 (BIND) [PMID 15829968]; MBD1 (BIND) [PMID 14633992]; MBD2 (BIND) [PMID 14633992]; MBD3 (BIND) [PMID 14633992]; MECP2 (BIND) [PMID 14633992]; MED1 (BIND) [PMID 15989967]; MYC (BIND) [PMID 15856024]; MYCN (BIND) [PMID 15660126]; N4BP3 (BioGRID) [PMID 33961781]; NCOA3 (BIND) [PMID 15808510]; NCOR1 (BIND) [PMID 15829968]; NCOR2 (BIND) [PMID 15494311]; NFKB1 (BIND) [PMID 15494311, 15829968]; NID2 (BioGRID) [PMID 33961781]; NRP1 (BIND/HPRD) [PMID 15695515]; ORC2 (BIND) [PMID 15910003]; PEX14 (BioGRID) [PMID 33961781]; PIAS2 (BIND) [PMID 15580267]; POLR2A (BIND) [PMID 15565158, 15808510, 15829968, 15899964]; POU2F1 (HPRD) [PMID 12923055]; QSOX1 (BioGRID) [PMID 33961781]; RAB11FIP4 (BioGRID) [PMID 33961781].
FGF4 interacts with RAB5A (BioGRID) [PMID 33961781]; RAP1B (BioGRID) [PMID 33961781]; RB1 (BIND) [PMID 15716956]; RBL2 (BIND) [PMID 15525513]; RELA (BIND) [PMID 15494311, 15652748, 15660126]; RUVBL1 (BIND) [PMID 15829968]; RUVBL2 (BIND) [PMID 15829968]; SDC1 (BioGRID) [PMID 33961781]; SDC2 (BioGRID) [PMID 33961781]; SDC4 (BioGRID) [PMID 33961781]; SERPINB13 (BIND) [PMID 15829968]; SERPIND1 (BioGRID) [PMID 33961781]; SOX2 (HPRD) [PMID 12923055]; SP1 (BIND) [PMID 11988536]; SRF (BIND) [PMID 15806162]; TAB2 (BIND) [PMID 15829968]; TAF1 (BIND) [PMID 15899964, 15988478]; TGFBR3 (BioGRID) [PMID 33961781]; TNFSF9 (BioGRID) [PMID 33961781]; TOR3A (BioGRID) [PMID 33961781]; UACA (BioGRID) [PMID 33961781]; UBE2D1 (BIND) [PMID 15494311]; XRCC5 (BIND) [PMID 15910003]; YWHAE (BIND) [PMID 15494311]; ZBTB17 (BIND) [PMID 15856024].
FGF4 interacts with ZBTB33 (BIND) [PMID 15543138].